xylan 1,4-beta-xylosidase activity
Arabidopsis thaliana, Gene Ontology annotations

Catalysis of the hydrolysis of (1->4)-beta-D-xylans so as to remove successive D-xylose residues from the non-reducing termini.

Identifier: GO:0009044
Parent terms: is a xylanase activity
Aspect: molecular function
Evidence codes: IBA biological aspect of ancestor; IDA direct assay; IEA electronic annotation; TAS traceable author statement

Genes annotated directly (6):
- ASD1 (alpha-L-arabinofuranosidase 1): enables, IDA PMID:15181203
- AT5G10560 (Glycosyl hydrolase family protein): enables, TAS PMID:15517348; IEA; IBA
- XYL1 (alpha-xylosidase 1): enables, IDA PMID:11402218
- AT5G47000 (Peroxidase superfamily protein): enables, TAS PMID:15517348
- AT3G62710 (Glycosyl hydrolase family protein): enables, TAS PMID:15517348
- XYL4 (beta-D-xylosidase 4): enables, IDA PMID:15181203; IEA; IBA

Genes annotated directly: enables, IEA; IBA (6):
AT1G78060, AT3G19620, AT5G09700, BXL1, BXL2, BXL3
